# spinocerebellar ataxia 12

Organism: Saccharomyces cerevisiae S288C
Source: Alliance of Genome Resources disease annotations
Evidence codes: IEA electronic annotation

An autosomal dominant cerebellar ataxia that is characterized by minor ataxia and intention tremor, has material basis in CAG expansion of the PPP2R2B gene.

Associated genes (1):
- CDC55 (protein phosphatase 2A regulatory subunit CDC55): implicated via orthology, IEA based on PPP2R2B (Hsa)

Identifier: DOID:0050962
Synonyms: PPP2R2B-related condition; PPP2R2B-related disorder; SCA12; spinocerebellar ataxia type 12
Parent terms: is a autosomal dominant cerebellar ataxia
